Organism: Homo sapiens
Source: miEAA, NPInter precursor

microRNAs (6):
hsa-mir-137, hsa-mir-148b, hsa-mir-150, hsa-mir-24-1, hsa-mir-29c, hsa-mir-6838

microRNA set: RPS13
